Organism: Homo sapiens
Source: Harmonizome dataset Pathway Commons Protein-Protein Interactions
Set type: interacting protein
Association: protein-protein associations from low-throughput or high-throughput protein-protein interaction data
Measurement: association by data aggregation

Genes (36):
AMOTL2 CAD DYNLL1 FASN HNF1A HSPA1B LIN7C MPDZ NF2 NME2 NOTCH1 PALS1 PARD3 PATJ PSMC3 PSMD9 RAB3IP RDX SNRPD2 TMEM102 TP53BP2 TRAPPC1 TRAPPC11 TRAPPC12 TRAPPC13
TRAPPC14 TRAPPC2 TRAPPC2L TRAPPC3 TRAPPC3L TRAPPC4 TRAPPC5 TRAPPC6A TRAPPC6B TRAPPC8 TRAPPC9

Set: TRAPPC10
trafficking protein particle complex 10. The protein encoded by this gene is a transmembrane protein found in the cis-Golgi complex. The encoded protein is part of the multisubunit transport protein particle (TRAPP) complex and may be involved in vesicular transport from the endoplasmic reticulum to the Golgi. Mutations in this gene could be responsible for the Unverricht-Lundborg type of progressive myoclonus epilepsy, or for autoimmune polyglandular disease type 1. [provided by RefSeq, Jul 2008] (NCBI Entrez Gene Database, 7109)
Link: http://www.ncbi.nlm.nih.gov/gene/7109
